GOBP_POSITIVE_REGULATION_OF_HEMATOPOIETIC_PROGENITOR_CELL_DIFFERENTIATION
Mus musculus, MSigDB 2026.2.Mm, GO biological process

positive regulation of hematopoietic progenitor cell differentiation

Exact source: GO:1901534

Members (6):
- Dhx36 (DEAH-box helicase 36)
- Flt1 (FMS-like tyrosine kinase 1)
- Foxc1 (forkhead box C1)
- Nudt21 (nudix hydrolase 21)
- Zbtb1 (zinc finger and BTB domain containing 1)
- Znhit1 (zinc finger, HIT domain containing 1)
